Organism: Homo sapiens
Source: Enrichr library Orphanet Augmented 2021
Set type: genes associated with a disease
Resource: http://www.orphadata.org/

Genes (102):
- CHD2 (chromodomain helicase DNA binding protein 2)
- CNTRL (centriolin)
- FRYL (FRY like transcription coactivator)
- NPAT (nuclear protein, coactivator of histone transcription)
- MAP3K2 (mitogen-activated protein kinase kinase kinase 2)
- REL (REL proto-oncogene, NF-kB subunit)
- BTAF1 (B-TFIID TATA-box binding protein associated factor 1)
- RC3H1 (ring finger and CCCH-type domains 1)
- SMG1P3 (SMG1 pseudogene 3)
- ELF2 (E74 like ETS transcription factor 2)
- SOS2 (SOS Ras/Rho guanine nucleotide exchange factor 2)
- DENND4A (DENN domain containing 4A)
- INO80D (INO80 complex subunit D)
- CREB1 (cAMP responsive element binding protein 1)
- ARID4B (AT-rich interaction domain 4B)
- PHIP (PHIP subunit of CUL4-Ring ligase complex)
- AC092881
- PAN3 (poly(A) specific ribonuclease subunit PAN3)
- ARID2 (AT-rich interaction domain 2)
- KAT6A (lysine acetyltransferase 6A)
- NSD3 (nuclear receptor binding SET domain protein 3)
- RAPGEF6 (Rap guanine nucleotide exchange factor 6)
- ZBTB1 (zinc finger and BTB domain containing 1)
- TUT7 (terminal uridylyl transferase 7)
- TET2 (tet methylcytosine dioxygenase 2)
- RELCH (RAB11 binding and LisH domain, coiled-coil and HEAT repeat containing)
- SMG1P1 (SMG1 pseudogene 1)
- ZNF292 (zinc finger protein 292)
- ATXN7 (ataxin 7)
- PCF11 (PCF11 cleavage and polyadenylation factor subunit)
- MON2 (MON2 regulator of endosome-to-Golgi trafficking)
- SENP7 (SUMO specific peptidase 7)
- KDM5A (lysine demethylase 5A)
- VCPIP1 (valosin containing protein interacting protein 1)
- USP34 (ubiquitin specific peptidase 34)
- SF3B1 (splicing factor 3b subunit 1)
- MDM4 (MDM4 regulator of p53)
- RBL2 (RB transcriptional corepressor like 2)
- SMG1 (SMG1 nonsense mediated mRNA decay associated PI3K related kinase)
- CHD1 (chromodomain helicase DNA binding protein 1)
- ZBTB37 (zinc finger and BTB domain containing 37)
- RICTOR (RPTOR independent companion of MTOR complex 2)
- BOD1L1 (biorientation of chromosomes in cell division 1 like 1)
- ATF7IP (activating transcription factor 7 interacting protein)
- ZMYM6 (zinc finger MYM-type containing 6)
- ITSN2 (intersectin 2)
- CLK1 (CDC like kinase 1)
- ATAD2B (ATPase family AAA domain containing 2B)
- PHF3 (PHD finger protein 3)
- MCM9 (minichromosome maintenance 9 homologous recombination repair factor)
- BIRC6 (baculoviral IAP repeat containing 6)
- HEATR5B (HEAT repeat containing 5B)
- ZFX (zinc finger protein X-linked)
- SETX (senataxin)
- CEP350 (centrosomal protein 350)
- CCNL1 (cyclin L1)
- RESF1 (retroelement silencing factor 1)
- BLTP1 (bridge-like lipid transfer protein family member 1)
- ZNF33A (zinc finger protein 33A)
- NIPBL (NIPBL cohesin loading factor)
- SP3 (Sp3 transcription factor)
- JAK2 (Janus kinase 2)
- NCOA2 (nuclear receptor coactivator 2)
- VPS13B (vacuolar protein sorting 13 homolog B)
- MYSM1 (Myb like, SWIRM and MPN domains 1)
- UBR2 (ubiquitin protein ligase E3 component n-recognin 2)
- PIAS1 (protein inhibitor of activated STAT 1)
- CLK4 (CDC like kinase 4)
- USF3 (upstream transcription factor family member 3)
- XRN1 (5'-3' exoribonuclease 1)
- SCAF11 (SR-related CTD associated factor 11)
- VPS13C (vacuolar protein sorting 13 homolog C)
- DMTF1 (cyclin D binding myb like transcription factor 1)
- ZFC3H1 (zinc finger C3H1-type containing)
- CENPC (centromere protein C)
- MORC3 (MORC family CW-type zinc finger 3)
- KDM3A (lysine demethylase 3A)
- CCNT2 (cyclin T2)
- ZNF518A (zinc finger protein 518A)
- LATS1 (large tumor suppressor kinase 1)
- ATM (ATM serine/threonine kinase)
- HERC1 (HECT and RLD domain containing E3 ubiquitin protein ligase family member 1)
- PIKFYVE (phosphoinositide kinase, FYVE-type zinc finger containing)
- NIN (ninein)
- MED23 (mediator complex subunit 23)
- RASA2 (RAS p21 protein activator 2)
- ARID4A (AT-rich interaction domain 4A)
- ACAP2 (ArfGAP with coiled-coil, ankyrin repeat and PH domains 2)
- N4BP2L2 (NEDD4 binding protein 2 like 2)
- JMJD1C (jumonji domain containing 1C)
- HELZ (helicase with zinc finger)
- SMCHD1 (structural maintenance of chromosomes flexible hinge domain containing 1)
- USP15 (ubiquitin specific peptidase 15)
- WASHC4 (WASH complex subunit 4)
- NKTR (natural killer cell triggering receptor)
- PHC3 (polyhomeotic homolog 3)
- DOP1A (DOP1 leucine zipper like protein A)
- MAP3K1 (mitogen-activated protein kinase kinase kinase 1)
- DICER1 (dicer 1, ribonuclease III)
- KMT2C (lysine methyltransferase 2C)
- SPG11 (SPG11 vesicle trafficking associated, spatacsin)
- SETD2 (SET domain containing 2, histone lysine methyltransferase)

Gene list: Acquired idiopathic sideroblastic anemia ORPHA:75564
